KHDRBS1 K562
Homo sapiens, ENCODE eCLIP, as collected in the RBP Gene Set Collection v1.0

Content: genes whose RNA carries reproducible eCLIP peaks of the protein in the named cell line

Bound RNAs (505):
ABCA7 ABCC1 ABL1 ABO ACADM ACSS2 ACTN4 ADAMTS14 ADK AFG2A AGAP1 AGFG1 AGO3 AGPAT5 AIG1 AKAP6 ALDH1A2 ALG13 AMD1 ANKHD1 ANKHD1-EIF4EBP3 ANKRD10 ANKRD10-IT1 ANKRD17 ANO10
ANP32A ANP32B APC ARHGAP6 ARL15 ARL5A ASH1L ASXL1 ATF7IP2 ATP13A3 ATP1B3 B3GALT1-AS1 BIRC6 BMP2K BTBD1 C19orf25 C1orf159 C22orf39 C2CD2 CALCRL-AS1 CALM2 CALU CAPZA2 CARD18 CASS4
CBFA2T3 CCDC134 CCDC144NL-AS1 CCDC18 CCDC26 CCNH CCNT2 CD2AP CD53 CDC14A CDC27 CDC42BPA CDC42SE2 CDCA2 CDK13 CEBPZ CENPP CEP152 CEP192 CEP57 CFH CHKA CHML CHPT1 CMIP
CMSS1 CNOT2 CNOT6 CNPY2 CNST COA1 COCH COG5 COP1 CPED1 CPSF6 CRPPA-AS1 CTB-1I21.1 CTNNB1 CTNND1 CUL1 CUL2 CYBRD1 DAGLB DAZAP1 DBF4 DCAF10 DCAF6 DDX1 DDX17
DDX42 DDX5 DIDO1 DMD DMTF1 DNAJC6 DNM2 DPY30 DSCR4 DYNC2I1 DYRK1A E2F3 ELF2 ELOVL6 EMC1-AS1 ENOSF1 EPIC1 EPS15 ERBIN ESYT2 ETNK1 EXOC4 EXOC6 FADS1 FAF1
FAM120A FAM133B FAM78A FANCI FARSB FBH1 FBXO17 FBXO22 FBXO30 FDPS FGF13 FLJ46284 FNIP1 FTX FUS GAB3 GABPB1-AS1 GABRG3 GALK2 GCLM GEN1 GLG1 GMNN GNAS GNGT1
GOLGA4 GOLGA8A GOLGA8B GOLPH3 GON4L GOSR1 GSE1 GTF3C1 GUF1 GYPA GYPB H2AC6 H4C8 HBE1 HBG2 HEMGN HERC2P3 HIRA HMBOX1 HMGCR HNRNPA2B1 HNRNPA3 HP1BP3 HSPA9 HUWE1
IARS1 IGF2BP1 IGF2BP2 IMMP2L ITGA5 ITGB1 JMJD1C KANSL1 KCNJ6 KCNQ1OT1 KDELR2 KHDC4 KIAA1586 KIAA1958 KIF13A KIF18B KIF2C KLC1 KLHDC10 KMT2A KMT2C KMT2E KNTC1 LARP1 LARP4B
LEPR LIMS1 LINC00383 LINC00470 LINC00534 LINC01029 LINC01194 LINC01203 LINC01287 LINC01418 LINC01572 LINC01608 LINC01748 LINC02476 LINC02506 LINC02566 LINC02840 LINC02864 LINC02882 LINC03009 LRBA LRPPRC LRRC8D LYN LYRM4
MALAT1 MAML2 MAN1A1 MAPK1 MARCHF3 MARCHF6 MARCHF7 MATR3 MBD4 MBNL1 MBTPS1 MEAF6 MED13L MEIS2 MEMO1 MGC4859 MICALL2 MICOS10 MICOS10-NBL1 MIR17HG MIR3667HG MIR3681HG MIR4307HG MIR4435-2HG MIR548XHG
MKLN1 MKRN3 MOB1B MRPS27 MRS2 MSH5 MSH5-SAPCD1 MSI2 MTND2P28 MYBL2 MYO19 N4BP2L2 NAA15 NBL1 NCAM2 NCAPG NCAPG2 NCOA1 NCOR1 NEAT1 NFAT5 NIPBL NKTR NLRP1 NMU
NOL4L NOVA1-DT NPEPPS NPL NR6A1 NRDC NSD2 NSMCE2 NUDT3 NUFIP2 NUP214 NUP35 NUP54 NUP58 NUSAP1 NUTM2B-AS1 OGA OLA1 OPN3 OR51B5 ORC1 OSBPL9 PAFAH1B1 PAK2 PAN3
PAXBP1 PAXIP1 PBK PCGF3-AS1 PCM1 PCNT PDE3B PDLIM5 PDS5B PHF10 PHF19 PICALM PIK3CB PIP4K2A PKN2 PLCL1 PNISR POLR2J4 POT1 PPHLN1 PPP2R2A PPP3R1 PPP6R3 PRH1 PRKCA
PRKCB PRKRIP1 PRR11 PRR4 PSMD12 PSMD14 PSMD5 PTBP2 PTBP3 PTER PTH2R PTPN12 PTPN18 PURPL QKI RAB10 RAB2A RAD18 RAD51AP1 RAD51B RAPGEF6 RBBP5 RBM39 RBMX RC3H1
RCOR3 RERE RHAG RICTOR RN7SL381P RNF145 RNF168 RPL32 RPL36A RPL36A-HNRNPH2 RPL37 RPL9 RPS10-NUDT3 RPS6KC1 RSL24D1 RTN4 RUNX1 SAMSN1 SCAF11 SCHLAP1 SDHA SEC31A SENP5 SENP6 SERPINB6
SETD2 SETD5 SHTN1 SIK3 SIL1 SINHCAF SLC25A21 SLC25A37 SMAP2 SMC4 SMC6 SMCHD1 SMYD3 SND1 SNRNP40 SPRED2 SQLE SREK1 SRSF11 SSR1 ST20 ST20-MTHFS ST6GAL1 ST7 ST7-OT4
STARD4 STAT5B STIL STK3 STK38 STK40 STRIP2 STRN3 STT3B STX16 STX16-NPEPL1 STXBP5 SUPT5H SYNCRIP TAF11 TAF15 TAF1D TAS2R14 TASOR2 TBCE TBCK TBL1XR1 TCF12 TFPI TFRC
TGFBR1 THOC2 THUMPD2 TICRR TLK1 TMED5 TMEM135 TMEM14B TMEM165 TMEM181 TMEM209 TMOD1 TNIK TPR TRA2A TRAPPC10 TRIM24 TRIM56 TRIP13 TRIT1 TRPC4AP TRPM7 TSC22D2 TTC17 TTC3
UAP1 UBA2 UBA6-DT UBE2D3 UBE3C UBE4B UBR3 UBR5 UCHL5 UFD1 USP15 USP3 USP48 VAPA VKORC1L1 VWDE WASL WDR26 WDR33 WDR43 WEE1 WTAP XKR3 XPOT YBX1
YES1 YIPF4 ZBED6 ZBTB35 ZC3H11A ZC3H15 ZCCHC7 ZCRB1 ZDHHC14 ZEB2 ZFAND3 ZFAND6 ZFPM2 ZFYVE9 ZMYND8 ZNF146 ZNF266 ZNF292 ZNF385D-AS1 ZNF394 ZNF431 ZNF561 ZNF562 ZNF638 ZNF655
ZNF770 ZNF800 ZRANB2 ZSCAN16-AS1 ZYG11A
